Organism: Sus scrofa
Source: Gene Ontology annotations
Aspect: biological process
Evidence codes: IBA biological aspect of ancestor; IEA electronic annotation; ISS sequence or structural similarity

Genes annotated directly (5):
- MMP14 (matrix metallopeptidase 14): involved in, ISS
- RAB3A (RAB3A, member RAS oncogene family): involved in, ISS
- CHI3L1 (chitinase 3 like 1): involved in, IEA; ISS
- FGF7 (fibroblast growth factor 7): involved in, IBA
- BAG6 (BAG cochaperone 6): involved in, IEA; ISS

Genes annotated directly: involved in, IEA (15):
- ABCA3 (ATP binding cassette subfamily A member 3)
- BMPR2 (bone morphogenetic protein receptor type 2)
- CCDC40 (coiled-coil domain 40 molecular ruler complex subunit)
- DNAAF1 (dynein axonemal assembly factor 1)
- FBN1 (fibrillin 1)
- FOXF1 (forkhead box F1)
- ITGA3 (integrin subunit alpha 3)
- LOXL3 (lysyl oxidase like 3)
- NKX2-1 (NK2 homeobox 1)
- NPHP3 (nephrocystin 3)
- PROX1 (prospero homeobox 1)
- RBP4 (retinol binding protein 4)
- SLC23A1 (solute carrier family 23 member 1)
- STRA6 (signaling receptor and transporter of retinol STRA6)
- YWHAZ (tyrosine 3-monooxygenase/tryptophan 5-monooxygenase activation protein zeta)

Further genes annotated to more specific terms (16):
- BMP2 (bone morphogenetic protein 2)
- BMP4 (bone morphogenetic protein 4)
- CTSH (cathepsin H)
- CTSZ (cathepsin Z)
- ERRFI1 (ERBB receptor feedback inhibitor 1)
- FGF10 (fibroblast growth factor 10)
- FOXJ1 (forkhead box J1)
- NFIB (nuclear factor I B)
- PKD1 (polycystin 1, transient receptor potential channel interacting)
- PKDCC (protein kinase domain containing, cytoplasmic)
- RCN3 (reticulocalbin 3)
- SFTPD (surfactant protein D)
- SOX11 (SRY-box transcription factor 11)
- TCF21 (transcription factor 21)
- WFDC2 (WAP four-disulfide core domain 2)
- WNT11 (Wnt family member 11)

GO term: lung development
The process whose specific outcome is the progression of the lung over time, from its formation to the mature structure. In all air-breathing vertebrates the lungs are developed from the ventral wall of the oesophagus as a pouch which divides into two sacs. In amphibians and many reptiles the lungs retain very nearly this primitive sac-like character, but in the higher forms the connection with the esophagus becomes elongated into the windpipe and the inner walls of the sacs become more and more divided, until, in the mammals, the air spaces become minutely divided into tubes ending in small air cells, in the walls of which the blood circulates in a fine network of capillaries. In mammals the lungs are more or less divided into lobes, and each lung occupies a separate cavity in the thorax.
Identifier: GO:0030324
Parent terms: is a animal organ development; part of respiratory tube development; part of respiratory system development
Child terms with annotated genes: lung alveolus development (7); lung morphogenesis (6); lung vasculature development (6); lung epithelium development (7); bronchiole development (1); lung growth (2); lung cell differentiation (2); lung-associated mesenchyme development (1)
